Organism: Sus scrofa
Source: Gene Ontology annotations
Aspect: cellular component
Evidence codes: IEA electronic annotation

Genes annotated directly: located in, IEA (10):
SIN3B, SMARCB1, ZCWPW1, PLK4, SMARCC1, HSF5, PBX4, H2AX, DNMT3A, BRCA1

GO term: XY body
A structure found in a male mammalian spermatocyte containing an unpaired X chromosome that has become densely heterochromatic, silenced and localized at the nuclear periphery.
Identifier: GO:0001741
Parent terms: is a sex chromosome
